Organism: Mus musculus
Source: miEAA, miRTarBase mature

microRNAs (2):
- mmu-miR-7b-5p
- mmu-miR-26a-5p

microRNA set: Asb1
